# calcium ion transmembrane transport (GO:0070588)

Organism: Mus musculus
Source: miEAA, GO Annotations indirect mature

microRNAs (142):
mmu-miR-124-3p mmu-miR-9-5p mmu-miR-410-3p mmu-miR-129-5p mmu-miR-466a-5p mmu-miR-1971 mmu-miR-322-5p mmu-miR-24-3p mmu-miR-181c-5p mmu-miR-7b-5p mmu-miR-1943-5p mmu-miR-200b-3p mmu-miR-16-5p mmu-miR-758-3p mmu-miR-3089-5p mmu-miR-8103 mmu-miR-5104 mmu-miR-200a-3p mmu-miR-669a-5p mmu-miR-150-5p mmu-miR-2136 mmu-miR-1896 mmu-miR-451a mmu-miR-675-3p mmu-miR-466l-5p
mmu-miR-324-3p mmu-miR-181d-5p mmu-miR-495-3p mmu-miR-1907 mmu-miR-1906 mmu-miR-362-5p mmu-miR-466e-3p mmu-miR-362-3p mmu-miR-466k mmu-miR-669c-3p mmu-miR-3473a mmu-miR-297b-3p mmu-miR-3473b mmu-miR-883a-5p mmu-miR-15a-5p mmu-miR-1199-5p mmu-miR-1306-5p mmu-miR-542-5p mmu-miR-19b-3p mmu-miR-664-3p mmu-miR-185-5p mmu-miR-3094-5p mmu-miR-511-3p mmu-miR-339-5p mmu-miR-1187
mmu-miR-1968-5p mmu-miR-466p-5p mmu-miR-665-3p mmu-miR-149-5p mmu-miR-5119 mmu-miR-136-5p mmu-miR-10b-5p mmu-miR-15b-5p mmu-miR-544-5p mmu-miR-692 mmu-miR-431-5p mmu-miR-297c-5p mmu-miR-218-5p mmu-miR-329-3p mmu-miR-543-3p mmu-miR-541-5p mmu-miR-467f mmu-miR-669m-3p mmu-miR-297a-5p mmu-miR-669l-5p mmu-miR-742-3p mmu-miR-3083-5p mmu-miR-466d-3p mmu-miR-677-5p mmu-miR-17-5p
mmu-miR-764-5p mmu-miR-466f-3p mmu-miR-466q mmu-miR-466i-5p mmu-miR-466e-5p mmu-miR-30e-5p mmu-miR-466d-5p mmu-miR-1933-3p mmu-let-7b-5p mmu-miR-1942 mmu-miR-804 mmu-miR-1981-5p mmu-miR-194-5p mmu-miR-301b-3p mmu-miR-195a-5p mmu-miR-3078-5p mmu-miR-344d-3p mmu-miR-129-2-3p mmu-miR-384-3p mmu-miR-669p-5p mmu-miR-883b-5p mmu-miR-129-1-3p mmu-miR-1195 mmu-miR-467g mmu-miR-761
mmu-miR-3064-5p mmu-miR-340-5p mmu-miR-3065-5p mmu-miR-1190 mmu-miR-3473d mmu-miR-5125 mmu-miR-425-5p mmu-miR-34b-5p mmu-miR-466n-3p mmu-miR-181b-5p mmu-miR-188-5p mmu-miR-466n-5p mmu-miR-10a-5p mmu-miR-669f-5p mmu-miR-26a-5p mmu-miR-1198-5p mmu-miR-3110-5p mmu-miR-297b-5p mmu-miR-466a-3p mmu-miR-496a-3p mmu-miR-1192 mmu-miR-674-5p mmu-miR-3097-5p mmu-miR-153-3p mmu-miR-592-5p
mmu-miR-181a-5p mmu-miR-497a-5p mmu-miR-216a-5p mmu-miR-344e-3p mmu-miR-466l-3p mmu-miR-669e-5p mmu-miR-5101 mmu-miR-882 mmu-miR-3074-2-3p mmu-miR-3071-5p mmu-miR-706 mmu-miR-105 mmu-miR-669f-3p mmu-miR-190a-5p mmu-miR-214-3p mmu-miR-5127 mmu-miR-3085-3p
